VS-5584
Homo sapiens, Probes & Drugs

Targets (10):
- JAK3 (Janus kinase 3): biochemical pActivity 8.52; cellular pActivity 8.77
- JAK2 (Janus kinase 2): biochemical pActivity 8.25
- PIK3CA (phosphatidylinositol-4,5-bisphosphate 3-kinase catalytic subunit alpha): inhibitor; biochemical pActivity 7.8
- PIK3CD (phosphatidylinositol-4,5-bisphosphate 3-kinase catalytic subunit delta): inhibitor; biochemical pActivity 7.38
- JAK1 (Janus kinase 1): biochemical pActivity 7.24
- PIK3R1 (phosphoinositide-3-kinase regulatory subunit 1): biochemical pActivity 8.04
- MAPKAP1 (MAPK associated protein 1): inhibitor
- PIK3CB (phosphatidylinositol-4,5-bisphosphate 3-kinase catalytic subunit beta): inhibitor; biochemical pActivity 7.17
- PIK3CG (phosphatidylinositol-4,5-bisphosphate 3-kinase catalytic subunit gamma): inhibitor, modulator; biochemical pActivity 7.6
- MTOR (mechanistic target of rapamycin kinase): inhibitor, modulator; biochemical pActivity 7.43; drug target
